Organism: Homo sapiens
Source: Harmonizome dataset GO Biological Process Annotations 2015
Set type: biological process

Genes (11):
HAND1, HAND2, HOXA5, LRP6, MATN1, MEF2C, MSX1, RSPO2, SNAI1, SNAI2, WNT7B

Set: cartilage morphogenesis
The process in which the anatomical structures of cartilage are generated and organized. (Gene Ontology, GO_0060536)
Link: http://amigo.geneontology.org/amigo/term/GO:0060536
